Curated gene-disease associations, DisGeNET
Organism: Homo sapiens
Each line gives the genes, then the name.

COQ7 -> COENZYME Q10 DEFICIENCY, PRIMARY, 8
SMARCA4 -> COFFIN-SIRIS SYNDROME 4
SMARCE1 -> COFFIN-SIRIS SYNDROME 5
DPF2 -> COFFIN-SIRIS SYNDROME 7
COG5 -> COG5 congenital disorder of glycosylation
SCN8A -> COGNITIVE IMPAIRMENT WITH OR WITHOUT CEREBELLAR ATAXIA
EED -> COHEN-GIBSON SYNDROME
ABCB1 -> COLCHICINE RESISTANCE
CRLF1, KLHL7, CLCF1 -> COLD-INDUCED SWEATING SYNDROME 1
CLCF1, CRLF1, KLHL7 -> COLD-INDUCED SWEATING SYNDROME 2
P4HB -> COLE-CARPENTER SYNDROME 1
SEC24D -> COLE-CARPENTER SYNDROME 2
SALL2 -> COLOBOMA, OCULAR, AUTOSOMAL RECESSIVE
YAP1 -> COLOBOMA, OCULAR, WITH OR WITHOUT HEARING IMPAIRMENT, CLEFT LIP/PALATE, AND/OR MENTAL RETARDATION
MITF -> COLOBOMA, OSTEOPETROSIS, MICROPHTHALMIA, MACROCEPHALY, ALBINISM, AND DEAFNESS
PMS2 -> COLORECTAL CANCER, HEREDITARY NONPOLYPOSIS, TYPE 4
MSH6 -> COLORECTAL CANCER, HEREDITARY NONPOLYPOSIS, TYPE 5
TGFBR2 -> COLORECTAL CANCER, HEREDITARY NONPOLYPOSIS, TYPE 6
MLH3 -> COLORECTAL CANCER, HEREDITARY NONPOLYPOSIS, TYPE 7 (disorder)
EPCAM -> COLORECTAL CANCER, HEREDITARY NONPOLYPOSIS, TYPE 8
GALNT12 -> COLORECTAL CANCER, SUSCEPTIBILITY TO, 1
POLD1 -> COLORECTAL CANCER, SUSCEPTIBILITY TO, 10
POLE -> COLORECTAL CANCER, SUSCEPTIBILITY TO, 12
BMPR1A, GREM1 -> COLORECTAL CANCER, SUSCEPTIBILITY TO, 4
BMPR1A, GREM1 -> COLORECTAL CANCER, SUSCEPTIBILITY TO, ON CHROMOSOME 15
MTHFD1 -> COMBINED IMMUNODEFICIENCY AND MEGALOBLASTIC ANEMIA WITH OR WITHOUT HYPERHOMOCYSTEINEMIA
MTO1 -> COMBINED OXIDATIVE PHOSPHORYLATION DEFICIENCY 10
RMND1 -> COMBINED OXIDATIVE PHOSPHORYLATION DEFICIENCY 11
EARS2 -> COMBINED OXIDATIVE PHOSPHORYLATION DEFICIENCY 12
PNPT1 -> COMBINED OXIDATIVE PHOSPHORYLATION DEFICIENCY 13
FARS2 -> COMBINED OXIDATIVE PHOSPHORYLATION DEFICIENCY 14
MTFMT -> COMBINED OXIDATIVE PHOSPHORYLATION DEFICIENCY 15
MRPL44 -> COMBINED OXIDATIVE PHOSPHORYLATION DEFICIENCY 16
ELAC2 -> COMBINED OXIDATIVE PHOSPHORYLATION DEFICIENCY 17
SFXN4 -> COMBINED OXIDATIVE PHOSPHORYLATION DEFICIENCY 18
LYRM4 -> COMBINED OXIDATIVE PHOSPHORYLATION DEFICIENCY 19
VARS2 -> COMBINED OXIDATIVE PHOSPHORYLATION DEFICIENCY 20
TARS2 -> COMBINED OXIDATIVE PHOSPHORYLATION DEFICIENCY 21
ATP5F1A -> COMBINED OXIDATIVE PHOSPHORYLATION DEFICIENCY 22
GTPBP3 -> COMBINED OXIDATIVE PHOSPHORYLATION DEFICIENCY 23
